# regulation of chemokine (C-X-C motif) ligand 1 production

Organism: Mus musculus
Source: Gene Ontology annotations
Aspect: biological process
Evidence codes: IMP mutant phenotype

Any process that modulates the frequency, rate or extent of chemokine (C-X-C motif) ligand 1 production.

Genes annotated directly (1):
- Myd88 (myeloid differentiation primary response gene 88): acts upstream of or within, IMP PMID:25084278

Further genes annotated to more specific terms (5):
- Il17a (interleukin 17A)
- Il17f (interleukin 17F)
- Il17ra (interleukin 17 receptor A)
- Tirap (toll-interleukin 1 receptor (TIR) domain-containing adaptor protein)
- Trpv4 (transient receptor potential cation channel, subfamily V, member 4)

Identifier: GO:2000338
Synonyms: regulation of CXCL1 production; regulation of KC production; regulation of keratinocyte derived chemokine production; regulation of SCYB1 production
Parent terms: is a regulation of chemokine production
Regulates: regulates chemokine (C-X-C motif) ligand 1 production
Child terms with annotated genes: positive regulation of chemokine (C-X-C motif) ligand 1 production (5)
